GO term: hydrogenobyrinic acid a,c-diamide synthase (glutamine-hydrolysing) activity
Species: Pseudomonas aeruginosa PAO1
Database: Gene Ontology annotations
Description: Catalysis of the reaction: 2 L-glutamine + 2 ATP + 2 H2O + hydrogenobyrinate = 2 L-glutamate + 2 ADP + 4 H+ + hydrogenobyrinate a,c-diamide + 2 phosphate.
Identifier: GO:0043802
Synonyms: hydrogenobyrinic acid a,c diamide synthase (glutamine-hydrolysing) activity; hydrogenobyrinic-acid:L-glutamine amido-ligase (AMP-forming)
Parent terms: is a carbon-nitrogen ligase activity, with glutamine as amido-N-donor
Aspect: molecular function
Evidence codes: IEA electronic annotation

Genes annotated directly (1):
- cobB (hydrogenobyrinate a,c-diamide synthase): enables, IEA
